Organism: Homo sapiens
Source: MSigDB 2026.2.Hs, Human Phenotype Ontology

Members (20):
- NCF1 (neutrophil cytosolic factor 1)
- SPINK5 (serine peptidase inhibitor Kazal type 5)
- GPI (glucose-6-phosphate isomerase)
- IRF8 (interferon regulatory factor 8)
- EFL1 (elongation factor like GTPase 1)
- NCF2 (neutrophil cytosolic factor 2)
- SLC35C1 (solute carrier family 35 member C1)
- SPPL2A (signal peptide peptidase like 2A)
- CYBC1 (cytochrome b-245 chaperone 1)
- IKBKG (inhibitor of nuclear factor kappa B kinase regulatory subunit gamma)
- CYBB (cytochrome b-245 beta chain)
- DNAJC21 (DnaJ heat shock protein family (Hsp40) member C21)
- PMM2 (phosphomannomutase 2)
- CYBA (cytochrome b-245 alpha chain)
- LYST (lysosomal trafficking regulator)
- CEBPE (CCAAT enhancer binding protein epsilon)
- RAC2 (Rac family small GTPase 2)
- LCP2 (lymphocyte cytosolic protein 2)
- SBDS (SBDS ribosome maturation factor)
- RNU6ATAC (RNA, U6atac small nuclear)

Gene list: HP_ABNORMAL_NEUTROPHIL_PHYSIOLOGY
Abnormal neutrophil physiology. Any functional abnormality of neutrophils. [https://orcid.org/0000-0002-0736-9199]
Exact source: HP:0011990
